Organism: Homo sapiens
Source: Enrichr library CCLE Proteomics 2020
Set type: proteins with high abundance in a cell line or tissue by mass spectrometry
Resource: https://portals.broadinstitute.org/ccle

Genes (501):
TBC1D9B, ROCK2, STING1, SEPTIN8, ANKMY2, RBL2, USP24, OAS1, ZNF430, IPO11, MUC4, RNF214, MAP1S, CAPN6, ADIRF, EXOC2, SEPTIN9, KLK7, ITGBL1, LACTB2, KBTBD2, TIMM17B, CAPN1, EPS8L1, RNFT1,
HOOK3, TUBGCP2, INPP4B, NCOA1, JAK3, DCUN1D1, GTF2F1, PPP2R3A, MOCS3, TSNAX, PPME1, ARHGEF28, IRF1, OGFR, MYO9A, THUMPD1, NAPSA, SH3RF2, KCNH1, PSMD5, TSC2, TRIM38, GABPA, HECTD4, MLH1,
RAD9A, ZNF816, HYAL2, GNAQ, DBR1, ZNF689, TMEM134, ZNF888, FERRY3, C1orf116, COG6, ANP32B, MAGI3, FIRRM, WDR4, KLK10, ARRDC1, MELK, TCL1B, GPATCH2L, BAG6, YWHAB, ZNF28, SAMD12, NMI,
FAM120A, LASP1, CST6, SEPTIN7, BTN3A1, METRNL, SMG7, ARHGEF39, FGD3, ATXN10, XIAP, ARHGEF12, PTPRB, TLK1, PYGO2, SECISBP2L, BRWD3, GSTK1, TTC21A, PPWD1, CEACAM6, GTF2F2, IL1R1, RBM48, CEP162,
HSD3B7, FAM110C, LARP1, HIF1AN, AP3B1, SYNGAP1, DOP1A, CTSO, MYH14, DIAPH1, PRDX6, VSIR, HERC6, CUEDC1, ANXA9, ZFAND3, ACHE, AGFG2, PLEKHA1, TMTC2, ROCK1, PFKFB3, ALDH3B1, SLC39A11, TPRN,
MBOAT1, ERBIN, GSS, FAR2, ZNF93, PGAP3, GNG4, KIF13B, KTI12, USP6NL, LCA5, POLD3, MGP, GALM, GHDC, CHFR, SLC46A3, RIMS1, CNTNAP3B, SECISBP2, BZW2, ZNF331, LIG4, FOXJ2, CAST,
TRAPPC6A, ADAT1, ALOX5, MUC21, ABCA13, CNKSR1, PLA2G12B, CRACDL, EXOC7, TRAF2, HPS3, LNPEP, PDCD10, TALDO1, CALCOCO1, APOL3, ATG4D, PHACTR2, RASA1, PHKA1, ARHGAP12, MB21D2, WIPF2, GNE, FBXL18,
SGIP1, SIAH1, DHX58, ARMC5, TKFC, BBS2, THSD7A, PMS2, TPD52L2, ADAMTS4, RC3H1, NMT1, GRHL1, NLRP10, CASP2, MYH3, ADGRV1, CLSTN2, PSMB10, MID2, ARFGEF3, NOS1AP, DNAAF5, EHD1, GSK3B,
PABIR2, MED12, TRIM21, SMARCAL1, SDCBP2, DMGDH, FABP6, EPS8L2, GMPS, FBXL17, CHMP3, NUDT18, ANGPTL3, API5, GIT2, ZMIZ1, ANKRD13A, ALAD, EXOC8, ACAD9, SNX8, GET4, RPS6KA4, MAB21L4, TMEM63A,
TCHH, JMJD4, HPGD, GATD1, GTF2H2, ANKRD36, SART3, LDAF1, TCEAL2, ARFGEF2, PLEKHA7, JRKL, TSC22D3, ZNF606, LRRC42, ISOC1, COASY, CUL5, TRIM32, TMEM106B, AP3M1, RASSF7, SPOCK2, TXNIP, MFSD11,
ARHGEF3, NELFCD, BCAS3, DTX2, IGBP1, COMMD5, HOXA10, CWF19L2, HOXB6, BCAS1, BSCL2, FMR1, CCDC82, RABL6, BST1, RTF2, PPP2R2A, WASHC2A, VGLL1, RPRD1B, OSBPL5, GALNT5, RNF216, BRDT, TRIM22,
RNF213, SAMD9L, DDX6, JAK2, CACUL1, TP53I11, UBE4A, NIBAN2, STEEP1, VPS52, SNF8, FMN1, LCN2, CTSS, SLC66A3, PACS1, DENND3, PRR15, IGF2BP3, NPEPPS, ANKHD1, KDM3B, CDC42BPG, CST1, S100A5,
SSH3, THOP1, GINS1, AP3M2, TLE1, CCSAP, XRCC4, PPP1R3D, RAD17, RALB, TRIM23, PRPF39, PALM3, PHAF1, HDAC6, HAL, WDR53, ENGASE, OARD1, DCAF10, FBXL19, FASTK, FAM50B, EXOC4, GDA,
FOXK1, MEX3D, ASAP2, VPS25, DDX59, SRF, AP3D1, GIMAP2, C7orf25, FBXL8, CWF19L1, PUS3, SEC16A, RARG, RANBP3, SEMA5A, PXMP4, VDR, C11orf52, RHBDL2, REPIN1, GLIS3, MTHFSD, LMO7, EXOC1,
C6orf132, ERCC1, GDPD3, CCNH, KLHL36, LGALS9C, RNF113A, NLRX1, STK24, NECTIN4, GPR143, ZNF836, CNOT12, VPS36, THUMPD2, LGALS9, USP40, THRA, COPG2, SLC15A2, LRRC7, HMBS, CDK13, PPP1R7, RABGAP1,
NEDD9, SPRR3, DCPS, SAMHD1, GSDMB, SCRN3, HUS1, HPS5, IFT81, FARSA, GTF2E1, NELFB, ATP6V1B1, CCDC186, DRC10, MARK2, FKBP15, NRGN, IQGAP2, EXOC3, PON1, CARD11, FAM50A, MBNL2, POF1B,
SURF2, PSME3, CDKN1B, DENND1A, IFIT2, POGK, KRCC1, DEPDC1, CNOT10, SKIC2, ATRX, XPOT, POC5, TRIM14, BEND5, JPH2, STK38, DIS3, BAIAP2, MUC20, VTCN1, DAGLB, SCRN1, HPS6, ADGRF1,
CACFD1, ZNF213, CALHM2, NMRAL1, PCGF5, ANOS1, PCYT2, RNF170, ANXA11, NANS, ACVR2A, DYNLL2, OBSCN, SLC17A5, SMG1, ADAP1, RPS6KA5, RDX, ZNFX1, SOSTDC1, HECA, HDGF, TUBG2, BRAT1, LYRM9,
FARSB, VPS28, PTMA, PCIF1, NOXO1, GTF2E2, EEIG1, PIK3IP1, MAML1, GAPVD1, ZNRF1, ZMIZ2, DCUN1D2, DDO, SKOR1, CFAP58, DERA, AXIN2, TSG101, HDAC7, PPP4R3B, SEPTIN2, POLD4, KLHDC2, CACNA1A,
AP3S1, MASP2, MTRES1, SERINC5, HOXB8, CDKN2B, MRRF, MAML2, UPK2, ARL6IP4, CLIC5, NPRL2, PLEKHB2, ARHGAP27, UNG, ERCC8, ITSN2, AMDHD2, SLFN5, RASA2, RNF26, PSMB8, KIAA0040, PTCD2, SET,
ARHGAP23

Set: NCIH747 LARGE INTESTINE TenPx16
